Organism: Sus scrofa
Source: TISSUES (Jensen lab), experiments channel; confidence from 1 to 5 (part 2 of 3)
Aspect: BrendaTissueOBO

Genes annotated directly: confidence 0, Array, continued:
TATDN3, TBC1D1, TBC1D10A, TBC1D12, TBC1D14, TBC1D15, TBC1D17, TBC1D22A, TBC1D2B, TBC1D31, TBC1D32, TBC1D8B, TBCCD1, TBCE, TBX15, TBX18, TBX19, TBX3, TBXAS1, TC2N, TCAIM, TCAP, TCEAL1, TCF15, TCF21,
TCF23, TCFL5, TCHHL1, TCHP, TCP11L2, TCTN2, TCTN3, TDP2, TEAD3, TEAD4, TECPR2, TELO2, TENT5A, TENT5C, TEP1, TESK2, TEX10, TEX44, TFCP2L1, TFE3, TFEB, TFR2, TG, TGDS, TGFBR1,
TGM2, TGM3, TGS1, THAP12, THAP3, THAP4, THAP7, THBD, THBS1, THBS2, THG1L, THNSL1, THNSL2, THOC6, THSD1, THTPA, THUMPD2, THUMPD3, THYN1, TIMM10B, TIMM21, TIMM22, TIMM29, TIMM8B, TIMP1,
TIPE3, TJP2, TKTL2, TLCD1, TLCD3B, TLE2, TLE3, TLK2, TLL1, TLL2, TLN1, TLNRD1, TLR8, TLR9, TM4SF1, TM4SF18, TMA16, TMBIM1, TMCC2, TMED3, TMED5, TMEM100, TMEM101, TMEM106A, TMEM108,
TMEM116, TMEM126B, TMEM129, TMEM131L, TMEM132C, TMEM140, TMEM154, TMEM158, TMEM163, TMEM168, TMEM177, TMEM184A, TMEM196, TMEM198, TMEM201, TMEM204, TMEM213, TMEM215, TMEM229A, TMEM230, TMEM234, TMEM237, TMEM239, TMEM242, TMEM243,
TMEM255B, TMEM260, TMEM266, TMEM37, TMEM38A, TMEM39A, TMEM42, TMEM43, TMEM52, TMEM62, TMEM63A, TMEM98, TMOD3, TMUB2, TNFAIP3, TNFRSF12A, TNFRSF18, TNFRSF19, TNFSF12, TNIP1, TNK2, TNNI1, TNS2, TOM1L1, TOMM34,
TOMM40L, TOP2A, TOPORS, TOR2A, TOR4A, TOX, TPBG, TPK1, TPRA1, TPT1, TPX2, TRAF2, TRAF4, TRAF5, TRAF7, TRAFD1, TRAPPC11, TRAPPC12, TRAPPC13, TRAPPC14, TRDN, TREM1, TRIAP1, TRIB1, TRIM13,
TRIM14, TRIM15, TRIM24, TRIM26, TRIM3, TRIM32, TRIM35, TRIM41, TRIM46, TRIM59, TRIM62, TRIM65, TRIM68, TRIM7, TRIP11, TRMT10B, TRMT9B, TRNAU1AP, TRNT1, TRO, TRPM6, TRPM8, TRUB2, TSC2, TSHZ1,
TSNAX, TSPAN2, TSPAN5, TSPAN9, TSPO2, TSPOAP1, TSR2, TSR3, TSSK4, TST, TSTD2, TTC23, TTC24, TTC31, TTC4, TTC5, TTC7A, TTC8, TTI2, TTLL10, TTR, TUBA8, TUBB1, TUBGCP2, TUBGCP3,
TUBGCP5, TUBGCP6, TUFM, TUSC1, TXLNG, TXNDC5, TXNRD2, TXNRD3, TYW5, UACA, UBD, UBE2B, UBE2G2, UBE2O, UBE2T, UBE2V1, UBE3A, UBN1, UBOX5, UBR7, UBTD1, UBXN2A, UCK1, UFSP2, UGGT2,
UHRF2, UIMC1, UNC119, UNC13B, UNC45A, UNC50, UNKL, UPB1, UPF2, UPF3A, UPP1, UPTI, URB2, URGCP, URM1, UROD, USB1, USF2, USP1, USP28, USP36, USP40, USP43, USP47, USP6NL,
UTF1, UTP18, UTP20, UTP3, UTP6, UTS2, VANGL1, VASH2, VCF1, VDAC1, VDR, VENTX, VGF, VGLL4, VIL1, VIP, VPS16, VPS18, VPS26C, VPS37B, VPS37D, VPS54, VRK1, VRK3, VSIG10,
VWA1, VWA2, VWA5A, VWC2, VWC2L, VWF, WASHC1, WBP2, WDCP, WDR24, WDR27, WDR3, WDR35, WDR4, WDR43, WDR45, WDR54, WDR6, WDR62, WDR75, WDR77, WDR87, WDR91, WFDC3, WFDC5,
WHAMM, WIPI1, WNT1, WNT10B, WNT2, WNT2B, WNT4, WNT5B, WNT7A, WNT9B, WRAP53, WRAP73, WRN, WRNIP1, WSCD2, WT1, XIRP2, XPO4, XRCC1, XRCC3, XRCC5, XRN2, XRRA1, YBX2, YBX3,
YDJC, YIF1B, YKT6, YOD1, ZBTB1, ZBTB2, ZBTB26, ZBTB33, ZBTB35, ZBTB37, ZBTB8A, ZC3H4, ZC3HC1, ZCCHC4, ZCRB1, ZDHHC1, ZDHHC15, ZDHHC18, ZDHHC23, ZDHHC7, ZDHHC8, ZEB1, ZFAND2A, ZFHX2, ZFHX4,
ZFP30, ZFP69B, ZFTRAF1, ZFYVE26, ZFYVE27, ZFYVE28, ZGPAT, ZIC3, ZKSCAN4, ZKSCAN5, ZMAT1, ZMAT5, ZMYND10, ZNF143, ZNF146, ZNF18, ZNF182, ZNF184, ZNF2, ZNF217, ZNF23, ZNF235, ZNF25, ZNF250, ZNF276,
ZNF277, ZNF283, ZNF287, ZNF335, ZNF34, ZNF346, ZNF35, ZNF395, ZNF423, ZNF428, ZNF438, ZNF449, ZNF45, ZNF451, ZNF467, ZNF48, ZNF484, ZNF511, ZNF514, ZNF516, ZNF521, ZNF541, ZNF572, ZNF582, ZNF583,
ZNF613, ZNF629, ZNF630, ZNF648, ZNF655, ZNF662, ZNF674, ZNF684, ZNF689, ZNF697, ZNF7, ZNF711, ZNF740, ZNF75D, ZNF76, ZNF777, ZNF787, ZNF804A, ZNF804B, ZNF81, ZNF830, ZNF831, ZNF839, ZSCAN12, ZSCAN31,
ZSCAN4, ZSWIM6, ZSWIM8, ZW10, ZXDC

Genes annotated directly: confidence 1, Array (4139):
VPS72, COL1A2, AHCY, CD164, ETFRF1, DDX10, FKBP4, ZFYVE9, BCL9L, ZSCAN29, FMOD, FOXN4, MSN, LATS1, ND6, ANAPC4, PHC3, SPG7, TMEM160, CASC3, HEBP1, VPS13D, CX3CR1, UCHL3, FZD3,
F1SDC8_PIG, GK, MPC2, CDKL2, VPS41, MRPS22, MATN4, GLRX5, CD276, MIR320, ELOVL4, DCUN1D5, FBXW5, RPS18, ETFA, FASTKD4, PIGP, HDAC2, KCNJ8, DHDDS, LOC100154071, PAQR3, FNDC5, RNF157, DGUOK,
BCR, EIF2AK2, MLC1, RAP1GAP, PWP1, DHX32, ATP6V1D, MIR935, ADGRF5, HIVEP1, RPAP2, GPC6, QTMAN, EHMT2, EYA3, LRPPRC, SHISA5, SEC14L2, C16orf72, IGFBP5, ARHGAP20, TGFBRAP1, AMOT, ZNF148, SOCS3,
CBX4, ARL6IP6, TMEM68, MPDU1, CABIN1, ZDHHC17, NID1, UBALD1, KLF3, RARRES2, INVS, AGK, RYK, PREB, COG7, HSF2, USP5, AGL, TSEN15, VTI1B, SLITRK4, SEC23A, NCAM2, DENND11, NDUFB9,
ZNF827, RAB33A, MYOF, AGER, KLF8, CNIH3, RELT, TMA7, PSEN2, HELZ, ADGRD1, CHCHD3, GTF2IRD1, SETX, ROBO2, FA2H, STRBP, TRIM8, DCAF8, PDE8A, MTMR7, F1RN91_PIG, IDE, ADAR, MICU1,
PTPRE, ALKBH5, TAGLN, CDK5RAP2, EIF3K, CADM4, TTC22, GRIA1, IP6K1, ZNF318, EN2, ACOT7, PSMD10, PSME4, EIF4A1, CHRNA7, SRRT, UTRN, EEF1B2, SSR1, EML4, DHX57, PRPS1, AEBP2, ZSWIM5,
GRIFIN, MTOR, CUEDC2, TBPL1, RASSF8, NPTXR, GGA1, KAT14, XKR4, CALD1, DNAJC18, RHNO1, PCDH15, KREMEN1, EGFL8, BMP6, RIDA, CYC1, AGPAT5, CHMP2A, SYT6, LMAN1, KDM5C, MGAT3, IARS2,
LAMA2-2, ZC3H15, CAMK1, ITGA3, SIDT2, ANXA11, IFT57, RNF170, METTL9, F1RNZ2_PIG, PIGT, E2F4, MARCKS, ZNF609, FCER1G, SLC39A9, MPP2, CACNA1G, TMEM26, ZBTB7A, MDGA1, KDM7A, MOB4, AMZ2, BLOC1S1,
SEC11A, NAA50, ZC3H14, KANSL1, KCNJ11, PIGC, RPL32, LEMD3, OTUD4, USP21, ASPNAT, FXYD7, ASAP2, MBOAT2, HDDC3, SLC41A2, RASL11B, SPOPL, SFRP2, WARS1, CCDC88C, CNTN5, ST7L, SIDT1, SCLY,
STT3B, KIF21A, MAPKAPK5, KLHL2, HADH, CACNB2, FSCN1, MEX3A, RFX3, RDX, DNAJB11, LNX1, GSPT1, COQ10B, NDUFS2, BCAT1, MYEF2, MAK16, PPP4R2, SRPX, PARP16, PCOLCE, PCBP4, CDK9, CFLAR,
COL18A1, AMT, NRXN2, ALMS1, UNC45B, VPS11, SALL2, SCRG1, TAF15, ELOA, LOC100521688, NHERF2, AKAP9, SSH3, LMBR1, SLC7A9, UQCC2, DHX35, ATP5MC3, FAM149A, RAN, FRMD5, NHSL2, STAG2, RNF44,
LOC102162486, PPP1R3C, ANLN, ATP2A3, EMC10, NPEPL1, WTAP, ZNRF3, C2orf76, ZHX1, EBNA1BP2, MCOLN2, CACNG2, LAMB1, SLC25A17, ADAM23, SDE2, PTTG1IP, CREBBP, SLC25A43, SET, SMG5, PTPRG, NKTR, ATP5F1E,
SNX25, ARMCX3, EFEMP1, ZIC1, SLA-DRB1, METAP2, KDR, ERMAP, PCK1, FLT3, VAMP1, MAD2L1BP, STAT2, CDK14, PALM2AKAP2, GOLM2, RBM15, CTNNBIP1, EIF4ENIF1, VPS33A, NR4A1, DLAT, USP12, CDIP1, DGKQ,
PRMT2, DCN, SKIL, GART, ASXL2, F8, WDR59, GPR37L1, OBSL1, CENATAC, MDGA2, FLRT2, ZFP92, NEURL1, I3LAX9_PIG, KRT222, NCAPG2, GREB1L, ALKBH2, ANKRD28, NCKAP5L, AGO4, GFPT1, RPSA, STRADB,
SLC41A3, SEC14L1, TEX2, LRTM2, LCAT, HNRNPDL, OPHN1, PCNX4, CNTF, AARS1, SRSF4, LOC100515348, MYBL2, RNGTT, PRCC, SAP30BP, SNX9, HIC2, MIR326, SYF2, LMTK2, GAS7, PGBD5, TSTD3, VTA1,
ANKH, SELENOP, EGFL7, LGALS7, BAG5, KDM1A, ABCC9, GTF3C6, SUPV3L1, CNNM3, TIMM50, DKC1, ANPEP, PKD2, PBXIP1, SRSF11, LRATD2, F11R, SCAF4, LOC100622590, CSGALNACT2, DGCR8, GPS2, ZNF362, GANC,
CACNB1, CCDC71L, ZNF862, CLNS1A, ZC3H6, TNFRSF11A, B3GALT1, EXOSC9, BAZ1B, PRRX1, AKAP13, SACM1L, TMEM63B, CELF3, IGSF8, FBXL3, GPR162, TMEM117, EIF3J, GID8, MESD, FXR2, PRR30, SFMBT2, SNX30,
SLA-6, POU6F1, USP8, FAM120A, VPS8, EEIG2, ABHD3, SIAE, MLLT10, WDR12, RPL6, TLN2, CD58, NRARP, CEBPZ, RNPS1, SYT2, BCL11B, SLCO1A2, SCRN3, TXNL1, ACOX3, MED9, WAPL, MCF2,
XYLT1, TPP2, STK24, INPPL1, RRAGD, KCTD13, TRAP1, ZFP14, TTC14, DDX54, RBBP9, SRSF2, CEP295, PCSK6, KCTD1, GPR107, ABCC8, OAT, MMP24, CAPZA1, ST6GALNAC2, NTNG1, GPAM, PLEKHO1, MED8,
FAM8A1, SUFU, EFHD1, PSMC1, HSD11B1, PPP3R1, POLR2A, LIMK1, MPI, RTN4IP1, SEMA4F, MSH4, PFDN2, NQO2, NELL2, SMAD4, PPME1, PRPF40A, GGT7, TMEM132B, HACE1, TMEM209, LIMA1, TPMT, SMC3,
MIEF1, GPR12, KDM2A, DEPDC5, NOM1, RMI2, ZFP64, TMEM170B, NAP1L2, AAMP, DNAJB9, ZBTB22, STAM, TYSND1, MARCHF6, CHD5, PA2G4, MED15, HNRNPAB, SIN3A, RAPGEF1, TAF1, BLTP3A, KCNE5, EHHADH,
DOC2A, ASPHD2, STARD7, MRPL43, RPS27, NDEL1, SLC35B4, ARPC5, GALT, GOLGA7B, MRPL39, ZCCHC17, XK, RBM6, MAZ, LZTS1, LRCH3, HRH4, FBXO39, TMEM185A, ARPC1B, ARL2, CAB39L, TMEM191C, TCEAL4,
ATP9B, BBC3, ARFGEF1, RRAGC, CCT2, PREX2, CIZ1, VBP1, ALDH2, DENND10, PARP4, PGM2L1, ACO1, PDPR, CIAO2B, TMED8, CD200, ARID5B, DHRS7, SVIL, ZNF641, NACC1, FRMD6, A0A287ATV8_PIG, PALS2,
PRMT8, SMU1, MIR23B, SRSF10, TMEM254, RTL1, LOC102158693, KLHL3, TP53BP1, RALGDS, HPRT1, MICU3, SMYD5, ELP3, TRA2A, CCNC, HLA-DRA, ACSL1, EPB41, HS2ST1, DST, OTULINL, CDK8, TIAL1, ENPP1,
TFRC, MAGI1, NDP, UBFD1, UBE4B, RANBP10, PDCD5, LRP6, SF3B3, MIR184, B4GALT6, U2AF1L4, PIK3AP1, SFRP1, AASDHPPT, SUPT4H1, HPSE2, HADHA, HSDL1, SLC36A1, LOC100157018, MBOAT7, MGAT5B, LDAH, ARID4A,
RNF13, POLR2M, TRAF3, SLC24A3, VEZF1, CMTM5, BICD2, USP2, RFLNA, HOMER2, NIN, MTMR4, MGRN1, PALS1, STIM2, LRRC41, STX7, A0A5G2RBJ3_PIG, JMJD8, CLDN1, AKAP7, LOC110258620, RFC2, KCNC1, FBN1,
MYADM, TAL1, PCIF1, TPM2, BRD4, DISP3, CLUH, WDFY3, UFM1, METTL25, TNR, RYBP, NCOA7, NPW, ATXN7, YBX1, ZNF26, EP300, VMA21, HSPE1, CDS1, PPIL3, FBXL5, SNW1, STAT5A,
DLGAP1, BICRAL, SESTD1, TPM1, CAND1, SPHKAP, ZMAT3, TMEM165, ERLEC1, TAB3, DENND1B, ABCB9, MIR105-1, MAP7D2, LRRN4, NEDD8, EIF4EBP1, CRMP1, NAA15, ATG7, DNAJB4, SCAMP2, PLCL1, DEF8, NDRG1,
GALNT18, CHI3L1, CIAO1, RAMP2, HIRA, ATP5MF, ARHGEF26, DGKH, JPT2, SOS2, INO80D, PMEPA1, GARNL3, SNX13, CTSV, ALOX5AP, ILDR2, ST6GAL1, FLVCR1, NRP1, ARSA, IL17RA, NIPSNAP3A, SLC25A11, STX2,
ERLIN2, A0A5G2RHI4_PIG, SEC22C, RIPK2, SLC35F3, STX5, RNF224, PEAK1, ENHO, A0A5G2QBT0_PIG, AIFM2, NHSL1, GLYCTK, SUSD4, P4HA1, DENND1A, AP2A1, KLHDC10, MDN1, ALAS2, MAP1LC3A, TRIM39, USP4, N4BP1, UGDH,
ASB1, BMP7, CSRP2, STT3A, GNPTG, GRIA4, RRBP1, DDX1, TP23, CUX2, ICA1L, RBM17, TUT4, ASTN1, ADGRB2, CYTH2, SCFD2, BRK1, HNF4A, ZNF671, UVRAG, APCDD1L, IL17D, GMPR2, NALF1,
USP3, LOC100520248, ZFP36L1, UGP2, TIPIN, MLIP, OAF, STX1A, TMEM229B, UFD1, ZNF770, PLPBP, SNF8, VPS4A, EXOSC4, PARVA, PANK4, COQ4, RNF181, MICAL3, CDK7, ANKLE2, ZNF512, ZDHHC2, PMPCB,
GRSF1, ADAMTS13, EWSR1, BMPR1A, RTN4R, DOCK1, SH3PXD2B, ALDH6A1, SNRPA, PLXDC1, OGFOD2, GRAMD4, CACNA1I, CDK6, CREB1, ATXN3, IFT46, HSD17B12, PARP1, ETFB, MFAP3L, FKBP1B, PLIN1, NR1D2, OR13G1,
PCDH1, NEUROD1, MED12L, GOLGA4, BRPF1, ERO1B, NPPC, ATP5PO, RNF145, FIP1L1, NABP1, EFCAB14, RNASEK, SLC7A2, ABI3BP, CYRIB, HEPACAM2, VDAC2, PHGDH, KCNJ2, TTLL12, CNOT3, DNAJC16, PDK2, CILK1,
LOC100127131, HIP1R, TSFM, DDX18, LZTR1, KAT6A, ZNF618, PABPC1L, PSD, HSF2BP, SEC24C, ssc-miR-150, PLEKHM1, FAM204A, EIF2B1, EXOC7, RPL10A, MMP16, PNPLA8, ZBTB16, REXO2, TMEM115, EIF1, ENPP4, DYNC2H1,
CCNG1, PI4KB, PIP4K2B, SLC35E2, HIVEP2, VAMP7, KLHL13, LOC100522569, ANXA5, CDK4, USP35, GNL1, RGS2, DOCK7, PITPNM3, IL1RAPL1, VSIG4, WDR7, PAPOLG, MTR, ERMP1, MSL2, IRF3, PRCP, LEF1,
PSMB7, C8orf37, CTDSPL, NSG2, FCGRT, NCBP1, USF3, RBBP6, MTMR3, SRGAP1, CERS5, CRYAB, FGL2, HPSE, GGA3, ACP1, CREBRF, A0A287AW63_PIG, DOCK8, SENP1, INTS12, TMEM128, DAGLA, BECN1, HIGD2A,
HYCC2, RAB35, EPS8, SAMD4B, ROGDI, ISCA2, RETREG2, POLR3A, GNB2, SNAPC3, LOC100624152, AP5Z1, LOC100738642, FRAS1, ACSS3, EPHX1, MBTPS1, A0A5G2R693_PIG, TRIM23, KLHL28, CREB3L2, UAP1, PLP2, CMAS, GLO1,
ZCCHC24, TSPAN33, PUS10, KBTBD7, GBA2, WWOX, DESI2, EVL, CXADR, SMAD2, ATP11C, LIFR, SCNM1, TWF1, BRINP3, ST8SIA1, NDUFB5, STAT1, RPP30, IRAK1, PHEX, PTBP3, ZNF703, CRAT, HP1BP3,
IFT122, LIN52, PIP5KL1, TRAPPC9, TMEM67, STAM2, BCAP31, RBM18, MAPDA, LRPAP1, FAM169A, GPATCH2L, NFYC, NCOA2, SKP2, CCDC43, ORC4, NFKBIL1, TPR, SH3BP5L, ITGA6, CCAR1, TMCC1, MORC2, UBXN4,
CRAMP1, ESF1, ASH2L, TCF25, FPGS, SUOX, MBD2, EDC3, VAPA, CUL2, USP34, SPATS2, RASGRF1, NSDHL, RAB36, MBNL3, RIC3, GIT2, DTNBP1, CACNG8, RGL1, WSB1, PELI2, MMS19, ZNF565,
NDST2, NUTF2, LDB1, TLR2, NRBF2, CMSS1, ABCA3, KANK4, MIR874, CYTH1, HERC4, WNK3, GLCCI1, RPRD1B, PDIA6, DNAJC8, NAPG, BACE2, FBXO32, SH3KBP1, XPOT, GRM7, SLC40A1, ZRANB2, OSTM1,
MPPED2, JADE2, GAB2, LAS1L, SLC30A1, TIGAR, GTF2B, CCNL2, NDUFS7, TPRG1L, DHX16, TAF4B, RCBTB1, CNST, RAPGEF5, MERTK, PANX2, CCDC93, TOMM40, PSD3, KAT6B, RORB, PAPOLA, ENTPD5, TTC39A,
INHA, CITED1, GRIN3A, CCKBR, TXN2, ssc-miR-1249, DNAJC14, PGS1, DNAJC7, LOC100624329, RING1, TMTC1, MIR370, SUSD6, LMBRD1, MEIS3, CNR1, PHLDA1, SSR3, ORC3, PEX14, NIBAN1, RNF5, CPNE6, TBC1D5,
VPS53, NT5DC1, CACNA1D, GPR19, FGF12, BBX, DSTYK, GLT8D1, PTPN3, AP3M1, DCTN3, JAM3, JTB, TSLIG3A, CHDH, RWDD2A, LDB2, ARNT, CERS2, RPS2, UNC5D, GOLPH3L, UBXN7, COG1, SLITRK3,
MYSM1, NUP133, CDHR1, VGLL3, PAK5, WDR31, DPP9, GHSR, MRPS2, PECR, GAMT, RPE65, WLS, PDZD7, MNAT1, GABRG1, LOC100158121-2, NIM1K, ESYT2, ARF6, ZNF280C, MICAL2, MANBAL, ARIH2, STX18,
NR4A2, CAPRIN2, TXNRD1, ZNF326, CRB2, IRAK4, EIF3I, SNRNP40, FUNDC1, TMEM41B, ATP1B3, SH3BGRL, ITGA8, BCKDK, C1QTNF2, FAM3C, NAA35, CCDC97, PPP4R3A, HMG20A, MIR574, PRR14L, ADCY9, KSR2, HIGD1A,
TTYH3, PHIP, OSBPL6, RNASET2, H1-3, RAB3B, GTF3C4, BROX, COQ2, ROBO1, SH3GLB2, CDH20, NAP1L1, A0A5G2R6Z1_PIG, MAP9, FOLR2, C12orf29, PFKL, BLTP1, RPLP1, CCT3, CDH2, A2M, VANGL2, NT5DC3,
LSG1, LIN54, PDE10A, TMEM145, MIR29C, PTBP2, POPDC1, TOMM7, UBLCP1, STMN4, ADAMTS20, PUM3, SEC31A, C6orf89, UBTD2, HLCS, AUTS2, GP1BB, MON2, KARS1, PIGB, USP38, DCTN2, MPHOSPH9, AVPI1,
DNAJC10, RPS9, TTYH1, ZCCHC7, NME4, TMLHE, CIB2, JARID2, DIPK1A, CLPTM1, CHMP4A, ANKRD44, SP2, TBC1D22B, SRCIN1, PIP4K2C, C12orf49, CRYBB3, RAB4A, MTFR1L, FNDC3A, RTCB, BTBD7, AKAP12, MANEA,
GPR85, MINDY3, SACK1A, FAR2, CSTF2T, PRRT2, CHPT1, SRP72, RHPN2, KCTD3, TTL, DLL1, FOXP3, PIK3IP1, FBXO42, IBTK, NOL3, CLMN, CMBL, ZNF536, BAALC, EXOSC10, ST6GAL2, PPP1R12B, DAB2,
NCOA3, DELE1, TEX264, CTRC, KAT7, RBL2, JPT1, NAA25, ACTC1, RESP18, PDLIM5, TMEM70, WBP1L, EIF1B, SYNPR, UBE2D4, GATAD1, MAP6, RPS6KA3, GARS1, BTBD9, CTNNA2, LOC102166678, GALNT11, COQ6,
UBR3, COQ9, CPLANE1, CLVS2, USO1, LOC110255204, LONP2, AFG1L, RNASEH2B, ATP10B, PRUNE2, FZD5, C20orf27, CDC26, ZFYVE21, TRERF1, SDC4, PSMA3, LOC100624136, MOSPD2, SENP5, AMFR, TBL2, GTF2E2, ATG13,
RGL2, TMEM231, KIAA1549L, ADIPOR2, TAOK2, SGPP2, CDC42SE1, TMEM33, RB1, TOR3A, TRMT10A, ADH5, SPTLC2, KCNS2, ETS2, DCAKD, ACP6, TARBP1, DCTN5, PUM2, GRIK5, TMEM127, ITGA1, CACNG5, CHUK,
CAPN7, KCNT2, FBRSL1, PRTFDC1, SOS1, CREM, NUAK1, SRP9, SH3RF1, CHST2, TIA1, ARAF, DACT2, CYTH4, SYNGR3, ANKRD46, FBLL1, SMARCB1, PSMD11, RDH11, LRRC28, VMA12, CHMP4B, GMCL1, DOCK4,
ONECUT2, EYA2, TUBGCP4, LRRIQ4, FARP1, KLHL18, TMEM35A, GORASP2, POMT2, MARCHF5, SBF1, MAGI3, ISG12(A), DLD, HDGFL3, APOE, ACSBG1, RALGPS1, SNX10, DIPK1B, CNRIP1, IFNGR1, GLIS3, FNBP1, ARHGAP23,
FYCO1, RIC8B, TATDN1, SLC15A2, SMARCC1, LIPA, XPO1, DCAF17, COCH, SLC45A1, EGLN3, HYOU1, ZNF292, EMC1, SLC9A7, ADSL, GATC, SLC12A6, PSMB3, IGF2R, EXOC6B, ZNF134, AP1B1, SLC9A9, ADGRA2,
F1RIK6_PIG, MTMR2, GRIK2, SMPD3, FOXN2, DEDD, TMEM151A, KCND3, GRN, CEP85L, PPP1R15A, VIPAS39, TM7SF3, VSIR, NABP2, PTOV1, RPL13A, ARMC9, CD83, RUSC1, UBE2W, METTL3, OGDHL, SLC22A23, CHST11,
RCN2, PRORP, GNAI2, ADRA1A, SLC25A35, STRIP1, LSM2, IFT52, MYRIP, TFPT, NDUFS1, TRA2B, ASAH1, TANGO2, AUH, GABARAPL2, LZTFL1, DUSP10, OAS2, KCTD2, DCT, ZNF174, LDLRAD3, CCPG1, WASL,
SRSF3, SDF2, GFUS, MEX3C, CHMP5, ARHGAP21, ASCC3, ASAP1, POP7, ALAS1, NOL12, KCNB1, ARPC4, BTBD8, ZNF706, PRRX2, CD99L2, GSR, CBL, HHIP, COMMD4, LOC110255326, BEND6, TTC1, FICD,
ZCCHC2, PTPRK, RXFP1, BLZF1, EMP2, PDCD4, PRIMA1, CUX1, TMTC3, RELN, C2orf80, DRAM2, ADAM19, ARID1B, RTN4RL1, SELENON, TRIM27, MCAT, AHNAK2, RAB3GAP1, ANKS1B, GYS1, OGFOD1, PKNOX2, EXT1,
SLC25A38, ATXN1L, POLR3D, ECHDC1, MYO6, LOC102161654, DICER1, PPP2R1B, ALS2, KYAT3, COBLL1, ASB6, PRKD1, CD86, ENSA, STUM, NDUFB2, PPM1E, KY, TRPC4, SLC9A8, RAB8B, AGPAT2, DXO, PCDH17,
FAM78B, TGFB2, IGFBP7, PHF19, LRRC40, CH25H, ATAD2B, UBR1, SSBP4, PRELP, FAM53B, TMEM170A, KDM4C, MRPS15, MYO1E, PHRF1, LRRC27, CDK12, USP10, SCYL2, ST3GAL5, SARM1, STARD3, ATOSA, ARL15,
OGT, APMAP, HIBADH, SGCD, BUB3, WDR37, PAK3, RAB23, TM9SF2, BCL9, TWF2, ZFYVE1, NT5E, ATP13A4, HCFC1R1, LAMA4, F1S4M2_PIG, ZER1, SLCO1C1, CRBN, RFX1, C8orf82, TOP2B, DIO2, LRRC49,
CZIB, GUCY1A1, UBALD2, COPB2, MTF1, IL6ST, PPHLN1, NCSTN, MAPK6, KIF21B, ALDH18A1, DNAJC1, IKZF5, ABCG4, BOC, C5orf51, RALA, BHLHE41, GRID1, BTC, LARP4, SSBP1, ERH, RANGAP1, KLHL42,
PRDX3, RBSN, CCT7, EGR3, PLEKHA1, BRD10, OLIG1, AGAP3, BSN, GOLGA1, MRPL35, UBE2QL1, XRN1, ZNF792, SRPRB, SCFD1, AMDHD2, GATM, SRPK2, THOC1, PRDM4, MIR185, HAUS6, MRPS18A, COX15,
TPST1, CHRDL1, GCN1, MED6, CRIM1, PSMC5, SLC5A4, MIER3, MRPL53, CRACD, B4GALT3, LOC100624648, XBP1, TMEM200A, LAMTOR1, AKAP5, RAB27B, ADAMTSL3, DGKE, CYBRD1, COX6B1, SLC6A15, ZMYM2, SGPP1, PRELID3B,
MRRF, PIK3C2B, DNAH10, PPCS, POT1, TULP4, EXTL3, L1CAM, UBE2Z, LUC7L3, SPECC1L, ENTPD6, INTS9, TMEM135, GPT2, STS-2, WDR26, IFT172, PCMT1, SERBP1, HPS3, FAR1, FZD4, ANAPC7, PSMA4,
SLCO2B1, ERP29, BCL2L11, TTLL1, SEMA7A, MTHFR, SERTAD2, CNOT1, PLEKHA5, PTCHD1, IREB2, DLG3, RHOB, IKZF3, TLCD3A, VAMP4, DLG5, HNRNPLL, INSIG1, SLC25A27, TP53RK, PCBD1, FEZF2, ADO, PPP6R1,
PHB2, ETV6, ATP13A3, LARP6, PLEKHM2, CEP68, NXN, APPBP2, PDPN, PRR13, B4GAT1, ABCD2, OCIAD2, LOC102165849, CALCRL, MAPKBP1, SF3A1, BTAF1, FURIN, LYPLA1, FMN2, KCNIP4, GPR22, PPIL4, PIP4P1,
HIF1AN, COL2A1, CHCHD10, SOD2, A0A5G2QDW9_PIG, ITPR2, BCL2L1, ZC3H7A, WDR70, VTN, ZNRF2, TAFA3, FBXO41, IL17F, SPON1, MYO1D, ATPAF2, ADAP1, UBE2A, PLXNB3, GRAMD1C, RNF115, ATP5MG, SMPD4, AFTPH,
ABL2, ANKRD13A, GDPD5, ANTXR1, PLA2G2C, SLC6A6, ATP5MK, TMEM131, RAI14, ZNF24, ZBTB47, COL6A2, TTPAL, ACVR2B, SORCS2, ABCB8, STRN4, AOPEP, IVNS1ABP, TLR4, SNRK, AAR2, TAF5L, AHR, FBXO8,
SLC17A5, RAP1GDS1, ATXN7L1, DNAJB12, UQCR10, MTHFD1, SCCPDH, PCNX1, MAP7D1, PSMD1, GNPTAB, MTHFD2L, BSDC1, MYNN, MTMR10, PHYH, MRPL19, GALNT10, RALB, HCCS, ABRAXAS2, ORAI2, NDUFS6, C5orf24, VWA5B2,
ZBTB18, RSRC2, IPO11, TAPT1, TTLL5, AKAP10, GMPR, KMT2C, CHIC1, ZBTB6, WASHC4, NRBP1, LRRC8A, HDAC9, SMARCAD1, LRFN5, ZMIZ1, UBE3C, NASP, HECTD4, DUSP18, CHORDC1, EVI5, SMOC1, ARL8B,
BEX3, UNC13C, GOLGA3, PRKD3, ZNF70, RELCH, TEK, HDAC1, NTAQ1, ST7, MMD, LOC102164547, CAMSAP2, SP3, ETS1, THOC2, C1QA, ARMH3, SH2B3, RPE, DDR2, FLNB, PLEKHF1, GPR176, GRM1,
DRP2, HBS1L, RIMBP2, ASB7, H3-3A, TSKU, ALG8, BRD3, GTPBP1, DBT, XPC, MTHFD1L, TCN2, FAM135A, EIF3A, RAPGEFL1, PEPD, MCU, SLC35G1, GPD2, DNAJC27, LRRN2, SH3YL1, TRPM7, SLC30A5,
RIOK3, ARAP2, SH3PXD2A, MTF2, CEP126, MFSD8, MIGA1, DMTN, NIPAL3, MLLT3, PDGFRA, MGAT5, NCKAP5, SNX3, PABIR2, TRAPPC8, TNS3, MMUT, CYB5R1, HMOX2, FBXL4, CCN2, FNBP1L, ANXA2, TRAM1,
ZNF329, FCN2, SRCAP, CHSY1, LSM1, XPNPEP1, ZFC3H1, CCNG2, WIPF3, ZDHHC22, NEMF, LOC100514909, NCOA5, CYBB, UBTF, NEFH, MTARC1, PLEKHA3, PRKAA1, CSTF1, CPPED1, ZFHX3, SPG11, HVCN1, RPL35,
HK1, CLSTN2, ALG13, GPX4, RRP15, SYAP1, SKIC8, CASTOR1, PUM1, TERF2, MFAP3, MAPK1IP1L, POGK, PSKH1, FAM120B, COG4, TMEM192, ARSB, BOD1L1, BICDL1, INPP5A, VASH1, IPO13, PARG, I3LKY7_PIG,
NQO1, DUSP11, HADHB, NUP153, RABGGTA, C12H17orf75, NAPA, NCBP2, C5orf30, LGI2, FAM174B, GPAA1, PDK1, SATB1, CBR4, RBM22, PI4K2A, ARMCX2, SP1, ZNF268, PCDH19, SF3B4, IQCE, ZC2HC1A, LPAR1,
PTGIS, ZNF398, PPIB, AGO2, PRKN, TAF13, FANK1, FARSB, MIF4GD, PDE4B, AFF4, LHB-2, HNRNPA2B1, UBQLN4, PTPN14, U2SURP, ROMO1, TSPAN14, SZRD1, TYRO3, RPA3, ABTB3, ETFDH, CDC42BPA, ADARB1,
CTSA, PTPRB, DAG1, MEGF6, ENDOD1, SZT2, MTSS1, TMX3, COG8, PHKA1, CAMKK1, C2CD2L, TNS1, PGP, RAB11A, BICD1, UBR2, ARFGAP3, NPY, TIPARP, KANK1, ADAM9, PPIE, LOC100511937, MAPK4,
TTBK2, OPTN, KLF6, EHD1, AASDH, FSTL5, C9orf72, CENPK, NDUFB6, RAB9A, FITM2, ZDHHC16, ACY1, VCL, DCTPP1, F8A1, TMEM181, C14H12orf43, EMC2, ECI2, FGFR1OP2, TMEM263, ZNF106, TCEANC, DTD1,
CDKN2A, TMEM150C, SELENOT, GPHN, PTGES2, RUSC2, PCGF2, CNNM1, NEBL, CCDC92, MAP3K12, PES1, PRICKLE2, STRIP2, RBBP7, PABPC4, DGCR2, NFYB, TGFBR3, PCYT1B, PIANP, IKZF4, EMG1, WBP1, CNOT4,
LOC100153468, ZMYND8, MFN2, EIF1AY, STX6, BCAT2, COL22A1, RIMS2, ADGRE5, ZDHHC6, DCUN1D4, PHF11, A0A287B5Q2_PIG, PFN1, TDG, GFRA1, SLC35B3, POLDIP2, IST1, NSFL1C, RBPJ, FXR1, KIRREL1, EDEM3, LYZL6,
GNL3L, TRRAP, IGSF1, CALCOCO1, IGSF3, ATP23, SLCO3A1, PHB1, MAN2A2, GPD1, CSNK1G2, ABCG1, FBXO33, GCLC, RNF103, LGI4, VAT1L, CDH11, IFT22, CEP20, RSC1A1, ATP6V1F, CCDC136, RALYL, PDAP1,
EDNRB, EPC1, DGKA, ANO4, GPRASP1, ME3, COPZ1, AVEN, TTLL3, ZNF800, TCTN1, MAPK14, WBP11, MYH11, RAB40B, AFDN, ING3, CTDNEP1, SRSF6, HCN3, POLR2G, PXMP4, MOSPD3, CSDC2, CDH18,
SLC29A1, COG6, XIAP, PITPNM2, CCSAP, CEP97, SNAPC1, CAMTA2, ZDHHC9, ARHGEF17, SEC23B, PARP11, PRPF6, MIR23A, LYPD1, HNRNPC, B3GALT2, MITF, RHEB, NR2F2, SMTN, MIA3, P2RY14, EAPP, ATF2,
DYNC1LI1, RAB22A, ZFAND3, CD59, HDAC4, ACACA, COX4I1, TENM3, LUM, DCLK2, TRANK1, CRADD, SKIC2, AP1S1, RCOR3, NUCB1, KLHL22, INPP5K, C1orf74, ESCO1, CHMP2B, PHKA2, TRIT1, ACBD3, ACIN1,
CPEB2, LOC100512195, CACNG4, POLB, NOL4, SDK1, WASF2, ELAVL3, KIF16B, C15H2orf69, POU3F4, LRRC58, NXF1, NCK1, MOB1B, KDM6A, DNER, RPL24, PNRC1, VIRMA, AAGAB, KDM5B, HDAC11, ZMIZ2, MSL1,
STAU1, ZMYM4, C1QTNF6, MYCBP2, GRIK3, UTP11, SORCS3, NPC2, PRKAG2, LOC100518170, PRUNE1, CEP85, NIF3L1, TUBB4A, PIAS3, AHCYL1, TMEM41A, DNAJA3, NAMPT, FAM76A, GPANK1, FEZ1, BABAM1, FADS6, CDK10,
SLA-DMA, CLPB, SH3D19, GPR17, GUCA2B, SLC16A10, EMX2, TOP1, MAVS, MIF, UQCRFS1, CDKN1B, FUS, SURF4, CCT5, INPP5F, GGACT, CARTPT, SLC32A1, PARL, ANKRD6, SEC24B, CPSF3, TDRD3, PYURF,
SSTR5, APBB2, FRMPD4, IMPA1, TMX1, NOP10, KLF7, AIG1, TVP23C, PLEC, PTCH1, ZNF385A, VTI1A, CYP51A1, WDR48, TNPO1, ESS2, RABIF, OCRL, PHLPP2, TGFBR2, CARF, PLPP4, GCLM, LOC100153205,
RNFT2, IGF1, PRRT3, CAB39, RBM4B, GDAP2, FYRD1, DDX3X, SLC16A1, SUPT20H, SH3BGRL2, NMD3, TNPO3, CD109, RALBP1, PANK1, TAF1B, ME1, DIXDC1, ALDH5A1, NUP62, ST13, CNOT6L, SGK1, PATZ1,
KAT2A, TMEM203, ROCK1, RPS8, EPC2, WWC1, RNF19A, CHRNB2, ADCK5, MRPS26, CNIH1, GFOD1, BAG2, MTDH, CALU, CTSH, LOC100513346, PAF1, RCOR1, ZC3H13, DPH5, SSTR1, SETD2, BRINP2, TRAPPC4,
KHDC4, NDFIP1, RSL1D1, NUP210, ANKRD40, UTP4, SLITRK2, PTPN4, VPS13B, MTUS1, PRKAB2, DDHD2, ATP6V0A2, SERP1, CEP43, CARMIL1, ELAPOR1, MAP4K4, SNX1, ACP5, LGALS9, PSMD12, ANO10, MRPL1, MYO16,
ANKRD13C, PDGFC, SNX19, CDK20, PDCL, CAVIN3, ABCF3, ACAT2, DTX3, LHPP, GALNT2, PPIP5K1, NFE2L2, ANKRD50, TENM2, LOC102159861, IAPP, ARL1, ZNF436, DENND4C, ING2, RPL39, SPAG1, ZC3H12C, CREB3,
NDUFAB1, MTHFSD, XPR1, XPO5, NKD1, EXO5, PHF2, MIR181A-1, SAR1A, CLN8, CLEC16A, IL17B, SYT16, SIKE1, ERGIC1, DISP2, TTC9C, NOLC1, SLC2A13, MX1, GAP43, CNOT11, SEPTIN2, ANAPC2, EIF2AK1,
TNFRSF1B, RNF111, SRSF5, SSB, TPPP3, ZKSCAN8, ACSS1, PCP4L1, THOC7, AUP1, ARF5, ANKRD13B, LIN37, DIAPH2, GPR52, GPRC5B, PKN2, SYT14, MRPL14, PLEKHM3, UQCRC1, TTYH2, ERCC8, NPAS3, HDAC7

Term: prefrontal cortex
The prefrontal cortex is the anterior part of the frontal lobes of the brain, lying in front of the motor and premotor areas.
Identifier: BTO:0002807
Parent terms: part of frontal lobe
